Gene list: MP_INCREASED_LUNG_TISSUE_DAMPING
Species: Mus musculus
Database: MSigDB 2026.2.Mm, Mammalian Phenotype Ontology
Description: increased value of the respiratory mechanical parameter (G) that is closely related to tissue resistance and reflects the energy dissipation in the lung tissues
Exact source: MP:0011047

Members (21):
- Abcg5 (ATP binding cassette subfamily G member 5)
- Adamts2 (ADAM metallopeptidase with thrombospondin type 1 motif 2)
- Adk (adenosine kinase)
- Amelx (amelogenin, X-linked)
- Cby1 (chibby family member 1, beta catenin antagonist)
- Fam167a (family with sequence similarity 167, member A)
- Fam185a (family with sequence similarity 185, member A)
- Gdf6 (growth differentiation factor 6)
- Gtf2ird1 (general transcription factor II I repeat domain-containing 1)
- Krt33a (keratin 33A)
- Ltn1 (listerin E3 ubiquitin protein ligase 1)
- Napa (N-ethylmaleimide sensitive fusion protein attachment protein alpha)
- Pamr1 (peptidase domain containing associated with muscle regeneration 1)
- Prss57 (serine protease 57)
- Ptprb (protein tyrosine phosphatase receptor type B)
- Rgs9 (regulator of G-protein signaling 9)
- Rnf208 (ring finger protein 208)
- Slco4c1 (solute carrier organic anion transporter family, member 4C1)
- Snhg14 (small nucleolar RNA host gene 14)
- Tpsg1 (tryptase gamma 1)
- Zim1 (zinc finger, imprinted 1)
